# GOBP_NEURON_FATE_COMMITMENT

Organism: Homo sapiens
Source: MSigDB 2026.2.Hs, GO biological process

neuron fate commitment

Members (26):
ASCL1, ATOH1, ATOH7, CHRD, DLL1, DLL4, EPOP, ESRP1, FOXN4, ID2, ISL1, ISL2, JAG2, LMO4, MIR125A, MNX1, MYT1L, PAX6, POU3F2, POU4F1, PRDM12, SERTM2, SHH, SMAD4, TBR1,
TGFBR1

Exact source: GO:0048663
